RAD52 (recombinase RAD52)
Saccharomyces cerevisiae, ChIP-Atlas target genes

Method: ChIP-seq peaks within 1 kb of the transcription start site, averaged over public experiments; at most 1,000 genes are listed

Genes ranked by mean peak score (913):
YLR162W, YLR161W, YLR159W, YLR156W, RRT15, YPT7, ERG26, EFM5, YCL001W-B, TFC3, NUP60, ECM15, SGN1, AVT1, LOC1, RRP6, IRC22, CIT3, MET14, OSH7, PRE3, YCR041W, YCL068C, MATALPHA2, MATALPHA1,
HMRA2, HMLALPHA2, HMLALPHA1, YFL068W, YER190C-B, HMRA1, PHO80, SUN4, RPL9B, RPL14B, TDH3, DFR1, MHF1, DUF1, ADH1, HO, BUD31, YPR203W, YPR202W, YHR218W, YHL049C, YFL065C, YFL064C, YBL111C, VPS73,
RPL28, RPL27A, VHR1, RGI2, TRX1, PDC1, ZEO1, YOL107W, INO4, CCW12, AHP1, SBP1, RPL8A, RPL7A, ARO5, YPR158W-A, YPR158C-C, YPL257W-B, YPL257W-A, YOR142W-A, YOL103W-B, YOL103W-A, YML040W, YML039W, YLR256W-A,
YLR227W-A, YLR157C-B, YLR157C-A, YJR027W, YJR026W, YER138C, YER137C-A, YDR365W-A, YDR261C-C, YDR098C-A, YBR012W-A, NDJ1, GAL2, YJR028W, SRL1, ENV9, TEF2, TEF1, FBA1, BLI1, YPR137C-A, YNL054W-A, YAR010C, YOL019W-A, TOS7,
CDC42, UBP9, UTR5, PRE1, MTC7, MCM3, HYP2, YDL009C, APC11, MUD1, SHU2, SED1, PET100, TDH2, MHO1, YGL039W, YRF1-8, YRF1-7, YRF1-6, YRF1-5, YRF1-3, YRF1-2, YRF1-1, YML133C, VOA1,
UBC9, UBC5, TGL2, PGK1, RPL35A, RPL33B, RPS12, YGR038C-A, YNL042W-B, BOP3, MIM1, MDM38, LAG2, AMD2, YER138W-A, RPA34, YHR175W-A, YHR173C, NOT5, ENO2, ENO1, CTR2, TRM12, GIS4, SES1,
ATG31, SFC1, RPL43B, RPL37A, RPL10, FMP25, BUD20, SNQ2, YOR192C-C, RML2, YNG1, RPL3, CAF40, GCN4, TAL1, ILV5, MRPS35, NUP192, MIP6, YNL058C, YNL054W-B, POR1, OCA2, SIS2, AIM29,
YGR038C-B, SHR5, YDR261C-D, PAM16, YLL066W-B, YER189W, YBL071C-B, RPS8A, AAR2, FCF1, YMR051C, YML045W-A, YGR161C-C, YER159C-A, YDR316W-A, YNR077C, SOP4, RPS22A, RPS14B, RPS9A, PTR3, CDC14, TYW3, SSM4, SEC59,
BUD22, ANP1, RPL36A, CMC4, KEX1, ARO8, YDR098C-B, GCD6, RPS3, YAP1, ERG6, SDH9, RPL1B, RPL1A, PCL10, MRM2, PMD1, YKT6, PEX1, MIA40, CYR1, CTK2, UBC8, UBC12, UBC11,
SPT7, ISD11, YFR035C, PHO4, CDC26, RHB1, RRG1, RPS13, YGR027W-A, VPS71, CHO1, YIL102C, SYP1, RPS14A, YOR192C-B, YLR410W-B, YLR410W-A, YGR161W-B, YGR161W-A, YFL002W-B, YFL002W-A, YDR261W-A, YDR210W-B, YDR034C-D, YCL020W,
YCL019W, PMU1, PGM2, PGM1, MSH4, PTP3, SLU7, YER137C, CYC1, ANB1, YKL068W-A, THI4, TPI1, YKL096C-B, CWP2, EMP24, YLR462W, YEL075C, ADP1, TSR4, YJL028W, YJL027C, VPS53, MDV1, RPL33A,
RPL31A, YOR289W, MPD1, TMA10, NMA1, PHO23, YAL037W, YAL037C-A, CDC19, BUR6, GUT2, RPL25, RPL23A, COS5, ASC1, BNA4, ATP1, YVC1, TCB1, SCS22, RPS2, RPL32, STE2, GYP8, YPR158W-B,
YML045W, YDR316W-B, YLR030W, RPL15A, ADE16, SPO19, RPS19A, RPL5, RPL18A, MOT1, RSF2, EFM3, YNL146W, AMK1, MFA2, TEN1, LOT6, YPR137C-B, YLR227W-B, YOP1, MRPL22, SPO13, RIO1, PFY1, GCY1,
UTH1, SHB17, LEU2, IMD2, YOR142W-B, YMR050C, YER160C, PPT1, FAR3, ASN2, CGR1, YEL073C, SNU56, FBP1, CUS2, MMS2, MF(ALPHA)2, MAD1, THI20, CLB5, CIS3, RPL34B, RPL30, GPP1, JJJ2,
RPL42B, SSN8, KSH1, YDR524C-B, UPS2, SEC10, RPS31, RPS27A, KTI11, AGE1, RPT6, ALG13, OM14, ARG80, ARA2, RAD7, YOR072W-B, SGO1, MFM1, ALD6, YGR161C-D, PDS5, TIM10, GPA1, IAT4,
URA10, UBA2, OST5, MTC3, GTR2, GAL1, GAL10, FUR4, COX5A, COG5, UIP3, DAN1, SSA4, RPS8B, RPL2B, ICY1, URA4, YGL188C-A, RPS26A, YHR033W, PIH1, NEL1, YPL199C, RPL7B, OXR1,
CDC55, GPM1, YLR154C-G, YER053C-A, PIC2, PCK1, COG8, RPL16A, NUP2, YDR042C, TIM13, RPL26A, QCR9, AIM7, STE6, PCL5, GMC1, DCD1, CBT1, YNL208W, SSB2, RPL15B, YCR024C-B, SLM5, RPA135,
PMP1, NCE103, IDH1, RPS4B, RPL19A, YCL042W, PDI1, GLK1, GID7, ROX3, SNA2, RPL13A, YJR146W, VRP1, SPO77, RPS4A, RPP0, SUE1, RPC82, QCR2, NCE102, AQY1, RPS23A, YAP6, SWM1,
GND2, COQ6, YMR046C, YMR045C, YBL005W-B, YBL005W-A, UGO1, TRS31, RPL27B, TBS1, SOD1, RSM26, MRPL10, HIT1, APD1, AIM25, ADO1, YNR071C, HXT17, ERP2, YOR394C-A, YBR013C, TCM62, GRX7, QCR8,
YPK2, YMR105W-A, SDH2, ATG10, EFB1, TMA19, NUP120, VPS8, SSA2, PAU17, ERD2, YGL007C-A, SOM1, PRB1, PMA1, PCM1, YEF3, VMA3, YHL015W-A, YBL029C-A, SHE1, SEC39, RPS20, RPS1A, RAD50,
PET9, NRD1, DUR3, AAC3, AAC1, RPS9B, NTC20, ORM1, HSP150, YML119W, NDI1, GTR1, LIN1, YPR108W-A, YKU70, YJR154W, RIT1, PFS1, AAD10, DMO1, IBA57, ATP2, RPL22B, MOB2, RPL4B,
PSF1, GAS1, YOX1, TSA1, HNM1, YLL066C, YER188C-A, SGT2, GRX3, HPF1, ACT1, YPR127W, TEM1, RPS1B, PUT3, MRPS8, MIC19, HCS1, DCV1, BCH2, ATP7, AIM36, YHB1, YML054C-A, YML053C,
YKU80, RPL36B, NPR3, YLR326W, UBI4, RUB1, REC8, MSS1, MRPL3, IDH2, HAA1, ENT4, UTP22, RPS21A, RPS19B, RPL18B, GLG1, YTM1, YHR054C, FSF1, CUP1-2, CUP1-1, RSR1, HKR1, HIS2,
DIA4, CIN5, RPL14A, COG2, ADY4, SYC1, GAC1, YIR020C, SIW14, RPS6B, RPS6A, RPL42A, MBF1, HOR7, HIS4, HHT2, HHF2, CBK1, BUD7, YBR012W-B, TIF4631, SER3, POC4, YHR007C-A, SOD2,
RPL16B, RPL12A, RPL11B, POL5, PIL1, ERV1, ERG11, YGR174W-A, UGA4, TAR1, GLO4, CUE5, CLU1, CBP4, COX4, YDR365W-B, YDR262W, RPL22A, BMT6, YPR158C-D, YDR034C-C, TUP1, SLX8, RSM27, RRP15,
RPS15, RPS0A, RPP2A, RPL9A, RPL40A, RPL23B, NOP12, GDB1, DPM1, CSM1, RPS11B, MSP1, YPT1, TIM9, RPS0B, MRH1, GSP1, ATP14, YLR159C-A, YLR157C-C, YLR156C-A, YLR154C-H, RPL41A, YRA1, RPS7B,
RGA2, LSM6, BUD14, ATP17, ADE1, YNL018C, RPL43A, PUF2, PUB1, MLS1, HSP12, DCP2, UBC6, UBC4, TYE7, YOL166W-A, UTP20, TOS2, QCR7, PET54, KCC4, EST3, DUR12, AGP1, TEC1,
SER1, RPS30B, RPS11A, FYV12, TOM7, RPL35B, YGR117C, PDA1, BMH1, RPS23B, RPL4A, NAT3, EDS1, COS7, CIT1, BPH1, ARP10, MIR1, CDC11, BNA2, RPL29, QCR6, PYK2, VPS55, STF1,
SSC1, RPP1B, KAP104, GAL7, YPL060C-A, YOR131C, YJL114W, YHL009W-B, YHL009W-A, YAP3, RPS17B, NOC4, MLH2, MAM3, GPD2, GPD1, ERG25, ECM11, ASN1, RPL20B, DGK1, YMR242W-A, RPL20A, RPL19B, CUP9,
PBS2, YGR035W-A, YGR035C, SSA1, RPL26B, RPL21A, RIM2, RPS7A, RKI1, MRP13, MNT3, SLD2, HAP4, GLY1, FRD1, RPS16A, RPL13B, MIT1, HXT13, BBC1, YPR063C, YAP1802, VMA13, TMC1, SSO2,
SNT309, RPL11A, ROX1, RIP1, PRE2, MPC3, ETT1, COX26, DFP3, SAT4, YLR035C-A, YBL044W, HRI1, EXG1, COR1, SRX1, RPL6A, MSC6, MDH2, MDH1, HOT13, GDS1, YDL022C-A, SPT8, MNL2,
ERG3, DIA3, TIP41, SPO24, HSC82, ERV2, YDR261W-B, RBA50, PHD1, YNL190W, RPS29A, REH1, MUS81, AGA1, GTA1, IES6, RPL39, AAT2, RPP1A, YOR293C-A, SUR7, RRT5, RRS1, RPS10A, RPL37B,
PLM2, GAL80, EPL1, BUD27, YGR026W, RPS25A, RPL17A, RPL24B, NAT2, YCL021W-A, WHI2, THG1, RPL12B, RAD30, PMP3, TLD1, SKS1, RMI1, ULA1, TUB3, RPN12, PHO84, LSP1, HXK2, HXK1,
FZF1, YMR230W-A, YLR264C-A, STE12, SAM35, RPS28B, RPS10B, RPA14, PEP5, ENT5, EMG1, CPR1, ADH6, YOR097C, PAD1, QCR10, LEU5, PSA1, GAL3, CYT1, VPS28, VPS13, TSR1, TEL1, SYO1,
RPS29B, RGL1, NVJ2, MIC26, EFT2, EFT1, YML6, RPS17A, HCA4, FAR1, RPS26B, DBR1, RPS22B, RPL6B, RPL34A, PTI1, PCL8, MDM30, ARL1, ARF2, ARF1, OLE1, YLR287C, YGR204C-A, TDA10,
RPS30A, RPL40B, FIG1, ATP3, ISU1, RPS16B, RPI1, RHO3, ECM33, ACO2, ACO1, AHA1, ADR1, RPS18A, LYS9, YGP1, YHR086W-A, RTC3, RPF1, VMA5, YJL047C-A, UBX6, TAF2, STL1, GFD1,
COX7, COX8, PRE8, TIM21, TEF4, MSG5, RPS5, YJR029W, YGR027W-B, RPL8B, RNP1, SST2, SSP120
